Organism: Homo sapiens
Source: Rat Genome Database disease ontology annotations (part 2 of 2)
Evidence codes: IAGP association of genotype and phenotype; ISS sequence or structural similarity

Genes annotated directly: IAGP from ClinVar, continued:
EFCAB6, EFEMP2, EFHC2, EFNB1, EFTUD2, EGFL6, EGFR, EGLN3, EGR2, EHBP1, EHMT2, EIF1AD, EIF1AX, EIF1AY, EIF2A, EIF2AK1, EIF2AK3, EIF2AK4, EIF2B1, EIF2B2, EIF2B4, EIF2D, EIF2S3, EIF3A, EIF3B,
EIF3D, EIF3E, EIF3H, EIF3I, EIF4A2, EIF4A3, EIF4E2, EIF4EBP1, EIF4G3, EIF5A, EIF5B, EIPR1, ELAC2, ELF1, ELF2, ELF4, ELFN1, ELK1, ELK4, ELMO2, ELMOD1, ELMOD2, ELMOD3, ELOVL2, ELP1,
ELP3, EMC10, EMC3, EMC7, EMC8, EMD, EME2, EMG1, EML2, EML4, EML6, ENC1, ENDOV, ENO1, ENOPH1, ENOSF1, ENOX2, ENPP1, ENPP2, ENTPD2, ENTPD6, ENTREP3, EOLA1, EOLA2, EP300,
EP400, EPB41, EPB41L2, EPB41L3, EPB41L4A, EPB41L4B, EPB41L5, EPC1, EPC2, EPCAM, EPHA1, EPHA2, EPHA5, EPHA6, EPHA7, EPHB1, EPHB3, EPHB4, EPHB6, EPHX2, EPN1, EPS15, EPS8, EPSTI1, EQTN,
ERAL1, ERAP1, ERBB2, ERBB4, ERBIN, ERCC1, ERCC3, ERCC8, ERF, ERGIC3, ERI1, ERI3, ERICH1, ERICH6B, ERO1A, ERO1B, ERP44, ESAM, ESCO1, ESPL1, ESPN, ESPNL, ESRP1, ESRP2, ESRRG,
ESS2, ESYT1, ESYT2, ETAA1, ETF1, ETFB, ETFDH, ETNK2, ETV6, EVI5, EVI5L, EWSR1, EXO5, EXOC1, EXOC3L1, EXOC4, EXOC5, EXOC6, EXOC6B, EXOC7, EXOSC7, EXOSC8, EXOSC9, EXTL3, EYS,
EZH2, EZR, F9, FAAH, FAAH2, FABP3, FAF1, FAF2, FAIM, FAM110B, FAM114A1, FAM117B, FAM120A, FAM120C, FAM131A, FAM133A, FAM133B, FAM135A, FAM13B, FAM13C, FAM162A, FAM174A, FAM177A1, FAM182A, FAM184A,
FAM184B, FAM185A, FAM186A, FAM193B, FAM199X, FAM20B, FAM217A, FAM221A, FAM228B, FAM234B, FAM32A, FAM3A, FAM3B, FAM50A, FAM76A, FAM8A1, FAM9C, FARP1, FARSB, FAS, FASN, FASTK, FASTKD1, FASTKD4, FAT2,
FAT3, FAT4, FATE1, FBF1, FBL, FBLN1, FBN2, FBN3, FBRSL1, FBXL16, FBXL18, FBXL19, FBXL6, FBXO10, FBXO11, FBXO16, FBXO2, FBXO25, FBXO28, FBXO32, FBXO34, FBXO38, FBXO41, FBXO45, FBXO6,
FBXO8, FBXO9, FBXW7, FCAMR, FCER1G, FCF1, FCGR2B, FCGR3A, FDFT1, FDXACB1, FER, FER1L5, FERMT2, FEZ1, FGB, FGD1, FGD2, FGD3, FGD4, FGD6, FGF11, FGF13, FGF21, FGFR1, FGGY,
FGL1, FH, FHAD1, FHDC1, FHIP2A, FHL1, FHOD1, FHOD3, FIG4, FIS1, FKBP10, FKBP15, FKBP1B, FKBP9, FKTN, FLII, FLNB, FLOT1, FMN2, FMO4, FMR1, FMR1NB, FN1, FNBP4, FNDC3A,
FNDC3B, FNDC4, FNDC5, FOLH1, FOXI1, FOXJ3, FOXK1, FOXN1, FOXO4, FOXP1, FOXP2, FOXP3, FOXP4, FOXR1, FRAS1, FRMD4A, FRMD7, FRMPD4, FRY, FRYL, FSIP1, FSIP2, FTSJ1, FUCA1, FUNDC1,
FUNDC2, FURIN, FUS, FUT3, FXN, FXR1, FXYD1, FXYD3, FXYD4, FXYD5, FYB2, FYCO1, FZD3, FZR1, G3BP1, G3BP2, G6PC3, GAA, GAB3, GABARAP, GABARAPL1, GABARAPL2, GABBR1, GABBR2, GABRA3,
GABRE, GABRG1, GABRP, GABRR2, GAD1, GADD45G, GAGE10, GAK, GAL3ST2, GALE, GALNS, GALNT11, GALNT15, GALNT18, GALT, GANAB, GAPDH, GAPVD1, GARIN1A, GARNL3, GARRE1, GARS1, GAS2L1, GAS6, GASK1A,
GATA1, GATAD1, GBA2, GBA3, GBE1, GBP3, GBP4, GBP5, GCFC2, GCLC, GCNA, GCNT1, GCSH, GDAP2, GDE1, GDF15, GDI1, GDI2, GDPD2, GEMIN5, GEMIN8, GET4, GFAP, GFM1, GFOD2,
GFPT1, GFPT2, GFUS, GGA2, GGCX, GGPS1, GGT7, GID4, GIGYF1, GIGYF2, GIMAP2, GIMAP7, GIN1, GIPC3, GJB1, GK5, GLB1, GLB1L, GLCCI1, GLDN, GLG1, GLI1, GLI3, GLIS3, GLMN,
GLOD5, GLP1R, GLRA1, GLRA2, GLRA3, GLRX, GLRX3, GLRX5, GLS, GLTPD2, GLUL, GLYR1, GMCL1, GMPR, GMPR2, GMPS, GNA14, GNAI2, GNAI3, GNAQ, GNAS, GNB1, GNB2, GNG7, GNL2,
GNL3, GNL3L, GNPAT, GNPDA1, GOLGA1, GOLGA2, GOLGA3, GOLGA4, GOLGA7, GOLGB1, GOLIM4, GOLM1, GOLM2, GOLPH3, GON4L, GORASP2, GOSR1, GOT1, GPAT3, GPATCH1, GPBAR1, GPBP1L1, GPC3, GPC4, GPC6,
GPD1L, GPD2, GPI, GPKOW, GPM6A, GPM6B, GPN3, GPNMB, GPR107, GPR137, GPR143, GPR155, GPR156, GPR39, GPR63, GPR85, GPX4, GRAMD1A, GRAMD1C, GRAMD2B, GRAMD4, GRB14, GREB1L, GRHL1, GRHL2,
GRIA4, GRID2, GRID2IP, GRIK5, GRIP2, GRIPAP1, GRK2, GRK4, GRK5, GRK6, GRM1, GRM3, GRM7, GRM8, GRPEL1, GRPR, GRSF1, GSDMB, GSDMC, GSE1, GSK3B, GSTCD, GSTM1, GSTM4, GSTP1,
GTF2A2, GTF2B, GTF2IRD1, GTF3C6, GTPBP10, GTPBP2, GTPBP4, GUCA1B, GUCA1C, GUCY1A1, GUCY1B1, GUCY2F, GUF1, GULP1, GUSB, GXYLT2, GYG1, GYG2, GYPC, H2AZ2, HACD2, HACD3, HACE1, HACL1, HADH,
HAGHL, HAPLN1, HAPLN2, HAPLN3, HAS2, HAUS2, HAUS7, HAVCR1, HBP1, HCCS, HCFC2, HCG9, HCN3, HDAC1, HDAC11, HDAC2, HDAC4, HDAC5, HDAC6, HDAC7, HDAC8, HDAC9, HDC, HDGF, HDHD5,
HDX, HEATR1, HEATR3, HEATR5A, HEATR5B, HEATR6, HECTD1, HECTD3, HECW2, HEG1, HELQ, HEPACAM2, HEPH, HERC1, HERC3, HERPUD1, HERPUD2, HEXB, HEXD, HEXIM2, HEY2, HFM1, HGD, HGS, HHATL,
HHLA2, HIBCH, HID1, HILPDA, HIP1, HIPK2, HIVEP2, HIVEP3, HK3, HLA-A, HLA-B, HLA-C, HLA-DMB, HLA-DPA1, HLA-DPB1, HLA-DQA1, HLA-DQA2, HLA-DQB1, HLA-DQB2, HLA-DRB1, HLA-DRB5, HLA-E, HLA-F, HLTF, HM13,
HMBS, HMCN1, HMG20B, HMGA2, HMGB2, HMGB3, HMGCLL1, HMGCS1, HMGN1, HMGN2, HMGN3, HMGN5, HMGXB3, HMMR, HNMT, HNRNPA1L2, HNRNPA2B1, HNRNPA3, HNRNPK, HNRNPL, HNRNPM, HNRNPR, HNRNPUL1, HOOK1, HOOK2,
HOOK3, HOPX, HOXA11, HOXA2, HOXB1, HOXD3, HOXD9, HP1BP3, HPCAL1, HPGD, HPGDS, HPN, HPRT1, HPS3, HPS5, HPSE2, HROB, HS6ST2, HS6ST3, HSD11B2, HSD17B10, HSD17B12, HSD17B14, HSD17B4, HSF1,
HSF4, HSP90AA1, HSP90AB1, HSP90B1, HSPA12A, HSPA12B, HSPA4L, HSPA5, HSPA8, HSPB1, HSPBAP1, HSPBP1, HSPG2, HTATIP2, HTATSF1, HTR2C, HTR3C, HTRA1, HTRA2, HTT, HUWE1, HYAL1, HYCC1, HYCC2, HYKK,
IARS1, IBA57, IBTK, ICA1, ICA1L, ICAM1, ICAM3, ICE1, IDE, IDH3B, IDH3G, IDO2, IFFO2, IFI27, IFI27L1, IFI27L2, IFI35, IFIH1, IFNAR1, IFNGR1, IFRD1, IFRD2, IFT122, IFT172, IFT27,
IFT38, IFT43, IGBP1, IGDCC4, IGF1R, IGF2R, IGFBP2, IGSF21, IGSF5, IGSF9, IGSF9B, IK, IKBKG, IKZF1, IL11RA, IL13RA1, IL13RA2, IL15, IL17RB, IL17RE, IL18RAP, IL1B, IL1RAP, IL1RAPL2, IL22RA1,
IL23A, IL32, IL3RA, IL4R, IL9R, ILF2, ILK, ILKAP, IMPA1, IMPACT, INO80D, INPP4A, INPP4B, INPP5B, INPP5J, INPPL1, INSC, INSIG1, INSYN1, INTS1, INTS13, INTS15, INTS3, INTS6, INTS6L,
INTS7, INTS8, INTS9, IP6K1, IPO13, IPO5, IPO8, IPO9, IQCF3, IQCN, IQGAP2, IQGAP3, IQSEC1, IRAG1, IRAK1, IRAK2, IRAK3, IRAK4, IREB2, IRF1, IRF2, IRF5, IRS1, IRX1, ISLR,
ISLR2, ISOC2, ISYNA1, ITCH, ITFG1, ITFG2, ITGA1, ITGA10, ITGA2, ITGA9, ITGAE, ITGAV, ITGAX, ITGB1, ITGB1BP2, ITGB2, ITGB3BP, ITGB6, ITGB8, ITIH4, ITIH5, ITIH6, ITK, ITM2A, ITM2B,
ITPA, ITPK1, ITPR1, ITPR3, ITPRID1, ITPRID2, IVNS1ABP, JCAD, JPH1, JPH3, JPT1, JRK, JRKL, JTB, JUP, KALRN, KANSL1, KANSL1L, KANSL2, KAT2A, KAT2B, KAT6A, KAT7, KAZN, KBTBD11,
KCMF1, KCND1, KCNIP3, KCNN3, KCNQ1, KCNQ3, KCNQ4, KCNS1, KCNT1, KCNT2, KCP, KCTD18, KCTD3, KCTD5, KCTD7, KCTD8, KDELR2, KDM1B, KDM3A, KDM3B, KDM4C, KDM5A, KDM5B, KDM5D, KDR,
KDSR, KEAP1, KHDC4, KHDRBS1, KHK, KHSRP, KIAA0232, KIAA0319, KIAA0753, KIAA0825, KIAA1191, KIAA1210, KIAA1549, KIAA1671, KIDINS220, KIF11, KIF12, KIF13B, KIF14, KIF15, KIF1B, KIF1C, KIF21A, KIF21B, KIF23,
KIF24, KIF27, KIF3C, KIF4A, KIF5B, KIF5C, KIF6, KIFC1, KIFC2, KIFC3, KLC1, KLC3, KLC4, KLF10, KLF2, KLF4, KLF8, KLHDC8B, KLHL10, KLHL12, KLHL13, KLHL15, KLHL17, KLHL20, KLHL24,
KLHL27, KLHL30, KLHL31, KLHL32, KLHL36, KLHL38, KLHL4, KLHL5, KLHL7, KLHL8, KLK11, KMT2A, KMT2B, KMT2C, KMT2E, KMT5C, KNDC1, KNG1, KNL1, KNSTRN, KNTC1, KPNA1, KPNA2, KPNA4, KPNB1,
KRABD4, KRI1, KRIT1, KRT18, KRT7, KRT8, KRTCAP2, KSR2, KTN1, KYAT3, L1CAM, L2HGDH, L3MBTL3, LAGE3, LAIR1, LAMA2, LAMA3, LAMA4, LAMB1, LAMB2, LAMB3, LAMB4, LAMC1, LAMC2, LAMP2,
LAMTOR2, LAMTOR3, LANCL2, LANCL3, LAPTM4B, LARS1, LARS2, LAS1L, LAT, LATS1, LBR, LCA5, LCE5A, LCK, LCLAT1, LCN10, LCN2, LCORL, LCP1, LETM1, LGALS3, LGALS3BP, LGALS4, LGALS8, LGALSL,
LGMN, LGR4, LHFPL1, LHX6, LHX9, LIG1, LIG3, LILRA1, LILRA2, LILRA4, LILRA6, LILRB4, LIMA1, LIMCH1, LIMD2, LIMS1, LIN37, LIN54, LIN7A, LINC00862, LINC00957, LINC00964, LINC00971, LINC00989, LINC01555,
LINC01565, LINC02102, LINC02145, LINC02610, LINC03006, LINC03040, LITAF, LLGL2, LMAN1, LMAN2, LMBR1, LMBR1L, LMBRD2, LMCD1, LMNA, LMO7, LMOD1, LMX1B, LNPEP, LOC100131289, LONP1, LONRF3, LOXL2, LOXL3, LPAR4,
LPCAT1, LPCAT2, LPCAT4, LPGAT1, LRCH1, LRCH2, LRCH3, LRCH4, LRFN3, LRFN5, LRIG1, LRIG2, LRP1, LRP10, LRP1B, LRP3, LRP6, LRPAP1, LRPPRC, LRR1, LRRC14, LRRC34, LRRC37B, LRRC40, LRRC69,
LRRC74A, LRRC8A, LRRFIP2, LRSAM1, LRWD1, LSAMP, LSG1, LSM1, LSM2, LSM4, LSM8, LSP1, LTA4H, LTAP1, LTB4R, LTBR, LTF, LTN1, LTV1, LUC7L, LUZP1, LUZP4, LY96, LYAR, LYPD6B,
LYPLA2, LYPLAL1, LYSMD4, MACF1, MACROD1, MACROD2, MACROH2A2, MAD2L1BP, MAEA, MAGEA11, MAGEB10, MAGEB16, MAGEC3, MAGED1, MAGED2, MAGI1, MAGI2, MAGI3, MAGIX, MAGOH, MAGOHB, MAGT1, MAIP1, MALSU1, MAML1,
MAML3, MAMLD1, MAN2A1, MAN2B1, MAN2B2, MAN2C1, MANSC4, MAOA, MAOB, MAP1S, MAP2, MAP2K2, MAP2K3, MAP2K5, MAP3K14, MAP3K15, MAP3K2, MAP3K21, MAP3K5, MAP4, MAP4K2, MAP4K3, MAP4K5, MAP7, MAP7D1,
MAP7D2, MAP7D3, MAPK1, MAPK10, MAPK12, MAPK14, MAPK8IP3, MAPK9, MAPKAP1, MAPKAPK2, MAPKAPK3, MAPT, MARCHF10, MARCHF2, MARCHF6, MARCHF7, MARCKSL1, MARVELD3, MAST2, MAST4, MAT2B, MATN2, MATR3, MAX, MAZ,
MBD1, MBD2, MBD5, MBNL3, MBP, MBTPS1, MBTPS2, MCAM, MCC, MCCC1, MCF2, MCM3AP, MCM6, MCM9, MCMBP, MCMDC2, MCOLN2, MCPH1, MCRS1, MCTP1, MCTP2, MCTS1, MDH2, MDN1, ME1,
MECP2, MED14, MED23, MED24, MED28, MED4, MEGF8, MEI1, MEIS1, MEIS3, MELK, MEN1, MEOX2, MEP1B, MERTK, MEST, METAP1, METAP1D, METAP2, METRNL, METTL21A, METTL22, METTL24, METTL3, METTL4,
METTL5, METTL8, MFAP2, MFAP3, MFF, MFGE8, MFN1, MFSD12, MGP, MGRN1, MGST2, MGST3, MIA2, MIA3, MICA, MICAL2, MICALL1, MICU3, MID1, MID1IP1, MID2, MIGA2, MINK1, MINPP1, MIOS,
MIP, MISP, MITF, MIX23, MKLN1, MKNK1, MKNK2, MKX, MLH3, MLIP, MMEL1, MMGT1, MMP1, MMP11, MMP7, MMS19, MMUT, MNDA, MOB3B, MOBP, MOG, MORC3, MORC4, MORF4L1, MORF4L2,
MORN5, MOSPD1, MOSPD2, MOV10, MOXD1, MPDU1, MPDZ, MPHOSPH6, MPHOSPH9, MPL, MPO, MPP1, MPP7, MPST, MRC2, MRO, MROH5, MRPL1, MRPL14, MRPL16, MRPL18, MRPL23, MRPL30, MRPL38, MRPL43,
MRPL44, MRPL53, MRPL9, MRPS10, MRPS15, MRPS18A, MRPS2, MRPS22, MRPS23, MRPS35, MRPS9, MS4A7, MSH4, MSI1, MSI2, MSL3, MSN, MSR1, MSRB2, MT1M, MTCH2, MTDH, MTERF3, MTERF4, MTF2,
MTFP1, MTFR1, MTFR1L, MTHFD1, MTHFR, MTIF2, MTMR1, MTMR10, MTMR14, MTMR3, MTMR4, MTMR7, MTMR8, MTNR1A, MTOR, MTPAP, MTR, MTREX, MTRF1, MTRR, MTSS1, MTSS2, MTTP, MTUS1, MTX2,
MUC16, MUC20, MUC4, MUC6, MUCL1, MUL1, MUS81, MVP, MX1, MXD3, MXD4, MXRA5, MXRA8, MYCBP2, MYCBPAP, MYH10, MYH14, MYH9, MYL12A, MYL3, MYL6, MYLK, MYNN, MYO10, MYO16,
MYO18B, MYO19, MYO1B, MYO1F, MYO1H, MYO5A, MYO5B, MYO6, MYO7B, MYO9A, MYO9B, MYOF, MYOM2, MZT2B, N4BP3, NAA10, NAA15, NAA16, NAA25, NAA35, NAALADL2, NAB1, NABP1, NACA, NAE1,
NAF1, NAGK, NAIP, NALCN, NALF2, NAP1L1, NAP1L4, NAPEPLD, NASP, NAT1, NAT10, NAV2, NAXD, NAXE, NBAS, NBEAL1, NBEAL2, NBPF1, NBPF3, NCAM1, NCAPD2, NCAPD3, NCAPG, NCAPH, NCAPH2,
NCEH1, NCK2, NCKAP5, NCKAP5L, NCOA1, NCOA2, NCOA6, NCOA7, NCOR1, NCOR2, NCR3, NCSTN, NDE1, NDNF, NDOR1, NDRG2, NDRG3, NDRG4, NDUFA1, NDUFA13, NDUFA5, NDUFA6, NDUFA8, NDUFA9, NDUFB5,
NDUFB8, NDUFC1, NDUFS7, NDUFV2, NECAB3, NECTIN3, NECTIN4, NEDD4, NEDD9, NEGR1, NEIL3, NEK1, NEK11, NEK3, NEK4, NEK6, NELFA, NELFE, NEMF, NEMP2, NEO1, NEU1, NEURL4, NEXN, NFASC,
NFATC2IP, NFIB, NFIX, NFKB2, NFKBIE, NFKBIL1, NFRKB, NHERF1, NHLH1, NHS, NHSL2, NID2, NIN, NINJ1, NIPBL, NIPSNAP1, NIPSNAP2, NIT1, NKAP, NKRF, NLE1, NLGN1, NLGN3, NLGN4X, NLGN4Y,
NLN, NLRC3, NLRC5, NLRX1, NMD3, NME4, NME5, NME7, NMRAL1, NMT2, NNT, NOAZFP, NOB1, NOD1, NOL3, NOL4L, NOL6, NOL7, NOM1, NONO, NOP10, NOP53, NOP56, NOP58, NOP9,
NOS1, NOS3, NOSIP, NOTCH2, NOTCH2NLA, NOVA1, NOX1, NOXA1, NPAS2, NPAT, NPC1L1, NPDC1, NPEPPS, NPL, NPM1, NPNT, NPR1, NPRL2, NPY5R, NR1D2, NR1I3, NR2C1, NR2C2, NR2E1, NR2F1,
NR2F6, NR3C2, NR4A3, NRBP1, NRBP2, NRDC, NRG1, NRG2, NRIP1, NRK, NRM, NSA2, NSD1, NSD2, NSD3, NSDHL, NSMAF, NSMCE1, NSUN2, NSUN3, NSUN4, NSUN6, NT5C1A, NT5C2, NT5DC2,
NT5DC3, NT5M, NTMT1, NTNG1, NTSR1, NUB1, NUBP1, NUBP2, NUBPL, NUCB1, NUCB2, NUCLEOLIN, NUDC, NUDCD1, NUDT10, NUDT11, NUDT12, NUDT16, NUDT16L1, NUF2, NUFIP1, NUP153, NUP155, NUP188, NUP205,
NUP210L, NUP214, NUP62CL, NUP88, NUP98, NUPR1, NVL, NXF1, NXF3, NXNL2, NXPH4, NXT2, NYX, OBSCN, OBSL1, OCIAD1, ODAD3, ODC1, ODF2, ODF2L, ODR4, OGA, OGDHL, OGFOD3, OGFRL1,
OIP5, OLFM2, OLFML3, OPA1, OPHN1, OPLAH, OPN1LW, ORC2, ORC3, ORC5, ORMDL2, OSBPL11, OSBPL1A, OSBPL3, OSBPL9, OSGIN2, OSMR, OSTM1, OTOGL, OTUD4, OTUD5, OTUD6B, OTULIN, OTULINL, OVCH1,
OXA1L, OXNAD1, OXR1, P2RY10, P3H3, P4HTM, PAAF1, PABIR2, PABIR3, PABPC1, PABPC4, PABPC5, PACS1, PADI4, PAGE2, PAGE2B, PAGE4, PAGE5, PAIP1, PAK1, PAK1IP1, PAK2, PAK3, PALS2, PAM,
PANK1, PAPLN, PAPOLA, PAPOLG, PAPPA, PAPPA2, PAPSS1, PAPSS2, PARD3, PARN, PARP1, PARP12, PARP14, PARP2, PARP4, PARP8, PARP9, PARS2, PASD1, PASK, PATJ, PATL1, PAX8, PAXBP1, PBDC1,
PBX1, PBX2, PBXIP1, PCBP2, PCBP4, PCDH11X, PCDH11Y, PCDH12, PCDH18, PCDH19, PCGF3, PCID2, PCK1, PCLO, PCM1, PCNP, PCNT, PCNX3, PCNX4, PCOLCE, PCSK5, PCYOX1L, PCYT1A, PCYT1B, PDCD11,
PDCD4, PDCD5, PDCD6IP, PDE10A, PDE11A, PDE3B, PDE4B, PDE4D, PDE4DIP, PDE5A, PDE6D, PDE7B, PDE9A, PDHB, PDHX, PDIA6, PDK1, PDK2, PDK3, PDK4, PDLIM5, PDLIM7, PDP1, PDPN, PDPR,
PDS5A, PDXDC1, PDZD11, PDZD2, PDZD4, PDZRN3, PEG10, PELI1, PELP1, PER1, PES1, PEX14, PEX19, PEX5L, PFDN5, PFKFB1, PFKFB3, PFKL, PFKP, PFN2, PGAP6, PGF, PGK1, PGM1, PGM2,
PGM3, PGM5, PGP, PGRMC1, PGRMC2, PHC2, PHEX, PHF10, PHF12, PHF19, PHF20L1, PHF21A, PHF3, PHF6, PHF8, PHKB, PHLDB1, PHLDB2, PHPT1, PHTF1, PI4K2A, PI4KA, PICALM, PIDD1, PIEZO1,
PIGO, PIGQ, PIGR, PIGU, PIH1D1, PIK3C2B, PIK3C3, PIK3CA, PIK3CB, PIK3CD, PIK3R1, PIK3R2, PIKFYVE, PILRA, PIM2, PIN4, PIP, PIP4K2A, PIP5K1B, PISD, PITHD1, PITPNA, PITPNB, PITPNM2, PITRM1,
PIWIL1, PJA1, PJA2, PJVK, PKD1, PKHD1L1, PKM, PKN1, PKN2, PKP2, PLA2G4C, PLA2G4D, PLA2G4F, PLA2R1, PLAA, PLAAT3, PLAAT4, PLAC1, PLAG1, PLB1, PLCB1, PLCB4, PLCE1, PLCG2, PLCH1,
PLCL2, PLCXD1, PLD2, PLD5, PLEKHA1, PLEKHA3, PLEKHA5, PLEKHA8, PLEKHB2, PLEKHD1, PLEKHG2, PLEKHG3, PLEKHJ1, PLEKHM2, PLIN3, PLIN4, PLK1, PLK4, PLOD2, PLP2, PLPBP, PLPP1, PLPPR1, PLPPR4, PLRG1,
PLS1, PLSCR1, PLXDC1, PLXNB1, PLXNB2, PLXNB3, PM20D2, PMVK, PNCK, PNISR, PNKP, PNMA3, PNN, PNP, PNPLA1, PNPLA3, PNPLA4, PNPLA7, POC5, PODN, POF1B, POFUT2, POGZ, POLA1, POLA2,
POLB, POLD2, POLD3, POLDIP2, POLE3, POLE4, POLM, POLQ, POLR1A, POLR2A, POLR2B, POLR2C, POLR2E, POLR2G, POLR3B, POLR3D, POLR3GL, POP1, POSTN, POU2F2, PPA1, PPA2, PPARG, PPARGC1A, PPARGC1B,
PPEF1, PPFIA1, PPFIA3, PPFIA4, PPIA, PPIE, PPIF, PPIG, PPIH, PPIL2, PPIL3, PPIL6, PPM1A, PPM1B, PPM1F, PPM1G, PPM1J, PPM1K, PPOX, PPP1CB, PPP1R12A, PPP1R12B, PPP1R13L, PPP1R14B, PPP1R14C,
PPP1R15A, PPP1R36, PPP1R3F, PPP1R9A, PPP1R9B, PPP2CA, PPP2CB, PPP2R2A, PPP2R3A, PPP2R3B, PPP2R5A, PPP2R5C, PPP2R5E, PPP3CA, PPP3CB, PPP3R1, PPP4C, PPP4R1, PPP4R3A, PPP4R3B, PPP6C, PPP6R1, PPP6R2, PPT1, PQBP1,
PRB2, PRCC, PRDM10, PRDM12, PRDM14, PRDM15, PRDM2, PRDM5, PRDX1, PRDX2, PRDX3, PRDX4, PREB, PRF1, PRICKLE1, PRICKLE3, PRKAA1, PRKAA2, PRKAG2, PRKCB, PRKCD, PRKCI, PRKX, PRODH, PROSER1,
PROX1, PRP4K, PRPF19, PRPF3, PRPF4, PRPF40A, PRPF6, PRPF8, PRPS1, PRPS2, PRR25, PRRC2A, PRRC2B, PRRC2C, PRRG1, PRRG2, PRSS12, PRSS23, PRUNE2, PRX, PSAP, PSEN2, PSG9, PSIP1, PSMA4,
PSMB2, PSMB4, PSMB8, PSMC4, PSMC5, PSMC6, PSMD10, PSMD12, PSMD14, PSMD2, PSMD4, PSMD5, PSMD6, PSMD8, PSME2, PSME3, PSME4, PSMG2, PSMG3-AS1, PTBP1, PTBP2, PTCD3, PTCHD1, PTCHD4, PTGDS,
PTGES2, PTGES3, PTGFRN, PTGR1, PTGR2, PTGS2, PTH1R, PTK2, PTK2B, PTK7, PTN, PTOV1, PTPA, PTPN1, PTPN12, PTPN18, PTPN2, PTPN3, PTPN4, PTPN7, PTPRC, PTPRD, PTPRG, PTPRK, PTPRN,
PTPRS, PTTG1IP, PUDP, PUM2, PUM3, PUSL1, PVALB, PWWP3A, PWWP3B, PXDN, PXDNL, PXK, PYCR2, PYCR3, PYGM, PYGO1, PYROXD1, QDPR, QRFPR, QSER1, QTRT1, QTRT2, R3HDM1, R3HDM4, RAB10,
RAB11FIP1, RAB11FIP4, RAB14, RAB17, RAB18, RAB19, RAB25, RAB26, RAB34, RAB37, RAB38, RAB39B, RAB3A, RAB3B, RAB3GAP1, RAB3IL1, RAB40B, RAB41, RAB6B, RAB8B, RAB9A, RAB9B, RABEP1, RABEP2, RABGAP1,
RABGAP1L, RABL6, RACK1, RAD17, RAD23B, RAD52, RAD9A, RADIL, RADX, RAF1, RAI2, RALGAPA2, RALGAPB, RALGDS, RAMP1, RANBP17, RANBP3, RANBP3L, RANBP9, RAP1A, RAP1GAP, RAP2C, RAPGEF2, RAPGEF3, RAPGEF4,
RAPGEF5, RARRES2, RARS1, RASEF, RASGEF1B, RASGEF1C, RASGRF2, RASGRP2, RASGRP3, RASSF6, RB1CC1, RBBP6, RBBP7, RBFOX2, RBM10, RBM18, RBM22, RBM26, RBM3, RBM39, RBM41, RBM45, RBM46, RBM6, RBMS3,
RBMX, RBMX2, RBP5, RBP7, RBPMS, RC3H1, RC3H2, RCBTB1, RCBTB2, RCC1, RCHY1, RCN1, RCN2, RCOR3, RDH10, RECQL4, RECQL5, RELA, RELB, RELCH, RELN, RENBP, REPS1, REPS2, RESF1,
RETNLB, RETREG2, RETSAT, REV3L, REXO1, RFC1, RFC2, RFK, RFNG, RFPL3, RFT1, RFX3, RFX5, RGL1, RGL2, RGL3, RGL4, RGN, RGS10, RGS11, RGS12, RGS14, RGS18, RGS20, RGS3,
RGS7, RHBDD2, RHBDL2, RHBG, RHCE, RHCG, RHOBTB1, RHOC, RHOT1, RHOT2, RHOU, RIBC1, RIC1, RIF1, RILP, RIMBP2, RIN2, RIN3, RIPK2, RIPOR1, RIPOR2, RLF, RLIM, RMND5B, RNASE6,
RNF10, RNF121, RNF123, RNF126, RNF128, RNF130, RNF14, RNF144A, RNF170, RNF182, RNF187, RNF19A, RNF19B, RNF20, RNF207, RNF213, RNF220, RNF25, RNF38, RNF39, RNF40, RNF44, RNGTT, RNH1, RNMT,
RNPEP, RO60, ROCK1, ROCK2, ROPN1L, ROR2, RP2, RPA1, RPAIN, RPF1, RPF2, RPL10, RPL10A, RPL18, RPL19, RPL22L1, RPL24, RPL27, RPL3, RPL30, RPL31, RPL32, RPL37, RPL38, RPL39,
RPL4, RPL41, RPL7A, RPLP0, RPN1, RPP30, RPS12, RPS13, RPS14, RPS16, RPS24, RPS4X, RPS4Y1, RPS4Y2, RPS5, RPS6, RPS6KA1, RPS6KA2, RPS6KA6, RPS6KB1, RPS6KC1, RPTOR, RPUSD2, RPUSD3, RPUSD4,
RRAGB, RRAGC, RRBP1, RREB1, RRM1, RRM2B, RS1, RSBN1L, RSPH14, RSPO3, RSRC1, RTCB, RTL4, RTL9, RTN4, RUFY3, RUNDC1, RUNDC3B, RUNX1T1, RUSF1, RUVBL2, RWDD3, RWDD4, RYBP, RYR1,
RYR2, S100A6, S100Z, S1PR1, SACK1E, SACK1H, SACM1L, SAFB, SAFB2, SAGE1, SALL1, SAMD1, SAMD10, SAMD11, SAMD13, SAMHD1, SAMTOR, SANBR, SAP30BP, SAR1B, SARDH, SARS2, SART1, SASH1, SASH3,
SAT1, SATB1, SATL1, SAXO1, SAXO2, SAXO6, SBF1, SBF2, SBNO2, SC5D, SCAF11, SCAF8, SCAMP1, SCAP, SCAPER, SCFD1, SCFD2, SCGB1D2, SCGB2A1, SCIN, SCLT1, SCMH1, SCML1, SCML2, SCML4,
SCN11A, SCN1A, SCN3A, SCN5A, SCNN1A, SCNN1G, SCOC, SCP2, SCPEP1, SCRIB, SCTR, SCYL1, SDAD1, SDC1, SDCCAG8, SDF4, SDK1, SDK2, SDR39U1, SDS, SDSL, SEC14L1, SEC16A, SEC22A, SEC23IP,
SEC24C, SEC31A, SEC62, SECISBP2, SECISBP2L, SEL1L, SEL1L3, SELENBP1, SELENOF, SELENOO, SEM1, SEMA3B, SEMA3D, SEMA3F, SEMA4A, SEMA4D, SEMA4F, SEMA5B, SEMA6A, SEMA6B, SEMA6C, SENP2, SENP6, SENP7, SEPSECS,
SEPTIN11, SEPTIN2, SEPTIN6, SEPTIN8, SERHL2, SERINC1, SERINC2, SERINC3, SERPINA5, SERPINA7, SERPINB2, SERPINI1, SESN3, SESTD1, SETD2, SETD3, SETD5, SETD7, SETDB1, SETX, SF1, SF3B1, SFI1, SFSWAP, SFT2D1,
SFTPB, SFXN1, SFXN3, SFXN4, SFXN5, SGCB, SGF29, SGIP1, SGK1, SGK2, SGO1, SGPL1, SGSM3, SGTA, SH2B3, SH2D5, SH3BGRL, SH3BP1, SH3D19, SH3GLB2, SH3KBP1, SH3PXD2A, SH3PXD2B, SH3RF2, SH3TC1,
SHC1, SHC2, SHC3, SHD, SHF, SHLD2, SHMT2, SHOC1, SHOX, SHQ1, SHROOM2, SHROOM4, SHTN1, SIGIRR, SIGLEC12, SIKE1, SIMC1, SINHCAF, SIPA1, SIPA1L1, SIPA1L2, SIPA1L3, SIRPB2, SIRT2, SKA3,
SKAP2, SKIC2, SKIC8, SKP1, SLAIN2, SLC10A3, SLC12A6, SLC12A7, SLC12A8, SLC12A9, SLC14A1, SLC14A2, SLC15A3, SLC16A1, SLC16A10, SLC16A2, SLC17A2, SLC18A2, SLC19A1, SLC1A4, SLC1A5, SLC22A15, SLC22A25, SLC22A5, SLC23A2,
SLC25A10, SLC25A13, SLC25A14, SLC25A33, SLC25A39, SLC25A4, SLC25A40, SLC25A43, SLC25A5, SLC25A53, SLC25A6, SLC26A4, SLC26A6, SLC26A7, SLC27A4, SLC27A5, SLC27A6, SLC29A1, SLC2A10, SLC2A13, SLC2A4, SLC2A6, SLC2A8, SLC2A9, SLC30A9,
SLC34A1, SLC35A2, SLC35B3, SLC35B4, SLC35D4, SLC35F1, SLC35F2, SLC35F3, SLC35F6, SLC36A2, SLC36A4, SLC37A2, SLC37A3, SLC38A11, SLC38A5, SLC38A7, SLC39A10, SLC39A11, SLC39A13, SLC39A14, SLC39A4, SLC3A1, SLC41A3, SLC43A1, SLC43A2,
SLC44A1, SLC44A2, SLC44A3, SLC44A4, SLC45A4, SLC4A1, SLC4A2, SLC4A3, SLC4A4, SLC4A5, SLC4A7, SLC4A9, SLC50A1, SLC5A11, SLC60A2, SLC66A1, SLC66A2, SLC66A3, SLC68A1, SLC6A12, SLC6A14, SLC6A17, SLC6A20, SLC6A6, SLC6A8,
SLC6A9, SLC75A1, SLC7A10, SLC7A2, SLC7A3, SLC7A5, SLC7A8, SLC7A9, SLC9A1, SLC9A7, SLC9A8, SLC9A9, SLCO2A1, SLCO4C1, SLF1, SLIRP, SLIT3, SLITRK2, SLITRK4, SLITRK6, SLK, SLMAP, SLTM, SMAP2, SMARCA1,
SMARCA4, SMARCA5, SMARCAD1, SMARCC1, SMARCD3, SMC1A, SMC3, SMC5, SMCHD1, SMDT1, SMG1, SMG5, SMIM20, SMIM29, SMIM7, SMO, SMPD1, SMPDL3B, SMPX, SMS, SMURF2, SMYD2, SMYD3, SMYD5, SNAI1,
SNAPC3, SND1, SNHG12, SNRNP200, SNRNP40, SNRPC, SNRPE, SNX1, SNX12, SNX13, SNX14, SNX17, SNX18, SNX19, SNX2, SNX24, SNX27, SNX30, SNX4, SNX5, SNX6, SNX7, SNX9, SOBP, SOCS6,
SORBS2, SORBS3, SORCS2, SORL1, SOS2, SOX13, SP100, SP140, SP4, SPAG1, SPAG16, SPAG4, SPAG6, SPAG9, SPARC, SPARCL1, SPAST, SPATA16, SPATA25, SPATA2L, SPATA6, SPATS2, SPCS3, SPDYA, SPEF2,
SPEG, SPEN, SPIDR, SPIN1, SPIN3, SPINK5, SPINT1, SPINT2, SPIRE1, SPIRE2, SPMIP4, SPOCD1, SPON1, SPON2, SPOPL, SPP1, SPPL2A, SPPL3, SPRED2, SPRY3, SPRYD7, SPTBN1, SPTBN2, SPTBN4, SPTBN5,
SPTLC2, SPX, SQSTM1, SRCIN1, SRD5A1, SREBF2, SREK1IP1, SRF, SRGAP1, SRI, SRM, SRP14, SRP72, SRPK3, SRPRA, SRPX, SRPX2, SRRM1, SRSF11, SRSF3, SRSF4, SRSF7, SRSF8, SSBP1, SSBP2,
SSBP3, SSBP4, SSC5D, SSH2, SSR4, SSTR1, SSUH2, SSX1, SSX5, ST13, ST14, ST3GAL4, ST7L, STAB1, STAC, STAG2, STAG3, STAG3L5P-PVRIG2P-PILRB, STAMBPL1, STAP1, STAP2, STARD3NL, STARD8, STAT1, STAT4,
STAT6, STEAP2, STEAP4, STEEP1, STIM1, STING1, STK10, STK11IP, STK26, STK32A, STK38, STK39, STK40, STOM, STOML1, STOX2, STPG2, STRAP, STRIP1, STRN, STRN4, STS, STT3A, STT3B, STX11,
STX18, STXBP2, STXBP3, STXBP5, STYX, STYXL1, SUCLG2, SUGP2, SULF1, SULF2, SUMF2, SUMO1, SUPT16H, SUPT5H, SUPT7L, SURF6, SUSD4, SUSD6, SUV39H1, SVEP1, SVIL, SYAP1, SYCP2, SYDE2, SYN1,
SYN2, SYN3, SYNE1, SYNE2, SYNJ2, SYP, SYT17, SYT2, SYT6, SYTL3, SYTL4, SYTL5, SZT2, TAB2, TAB3, TAC1, TACC1, TACC2, TAF11, TAF1B, TAF1C, TAF2, TAF7L, TAFAZZIN, TAGLN2,
TAMALIN, TAMM41, TANC2, TAOK2, TAOK3, TAPBP, TAPBPL, TAPT1, TARBP1, TARBP2, TARS1, TARS2, TASL, TASOR, TATDN2, TAX1BP1, TBC1D1, TBC1D13, TBC1D15, TBC1D19, TBC1D2, TBC1D20, TBC1D23, TBC1D25, TBC1D2B,
TBC1D31, TBC1D4, TBC1D5, TBC1D8, TBC1D9, TBC1D9B, TBCA, TBCB, TBCD, TBCK, TBL1X, TBL1Y, TBL3, TBX18, TBX19, TBX21, TBX22, TBX4, TCEAL2, TCEAL3, TCEAL4, TCEAL6, TCEAL9, TCEANC, TCEANC2,
TCERG1, TCF12, TCF19, TCF25, TCF7, TCIRG1, TCTN2, TCTN3, TDG, TDRD7, TDRD9, TDRKH, TEAD2, TECR, TEK, TENM1, TENM3, TENM4, TENT2, TENT5A, TENT5D, TERB2, TERF1, TES, TESMIN,
TESPA1, TET1, TET3, TEX11, TEX12, TEX2, TEX261, TFAM, TFB1M, TFE3, TFEB, TFG, TG, TGDS, TGFBI, TGFBR3, TGFBRAP1, TGM1, TGOLN2, TGS1, THADA, THAP4, THAP7-AS1, THOC2, THOC6,
THRAP3, THRB, THSD4, THSD7A, THSD7B, THUMPD2, TIA1, TIGD4, TIMD4, TIMM17A, TIMM17B, TIMM50, TIMM8A, TINAG, TJAP1, TJP1, TJP2, TJP3, TKFC, TKT, TKTL1, TLE1, TLE2, TLE4, TLE5,
TLK1, TLL2, TLN1, TLR4, TLR7, TLR9, TM2D3, TM6SF1, TM9SF2, TM9SF4, TMBIM4, TMBIM6, TMC1, TMC4, TMC8, TMCC1, TMCO1, TMCO4, TMED5, TMED9, TMEM101, TMEM106B, TMEM120A, TMEM127, TMEM129,
TMEM131, TMEM132C, TMEM134, TMEM141, TMEM147, TMEM14A, TMEM14C, TMEM150A, TMEM161B, TMEM161B-DT, TMEM164, TMEM167A, TMEM168, TMEM171, TMEM175, TMEM181, TMEM182, TMEM184C, TMEM185A, TMEM186, TMEM187, TMEM201, TMEM216, TMEM218, TMEM219,
TMEM225, TMEM234, TMEM245, TMEM248, TMEM25, TMEM255A, TMEM259, TMEM260, TMEM273, TMEM31, TMEM33, TMEM35A, TMEM38B, TMEM47, TMEM50B, TMEM52B, TMEM54, TMEM63A, TMEM65, TMEM71, TMEM87A, TMEM87B, TMEM98, TMLHE, TMPRSS11A,
TMPRSS2, TMPRSS4, TMSB15A, TMSB4Y, TMTC1, TMTC3, TMTC4, TMX1, TMX4, TNC, TNFRSF10B, TNFRSF11A, TNFRSF14, TNFRSF19, TNFRSF1A, TNFRSF21, TNFSF8, TNIK, TNK2, TNKS, TNMD, TNN, TNPO1, TNR, TNRC18,
TNRC6A, TNS1, TNS3, TNS4, TNXB, TOB1, TOE1, TOM1, TOMM70, TONSL, TOP2A, TOP2B, TOPBP1, TOPORS, TOR1AIP1, TOR2A, TP53BP1, TP53I13, TP53TG1, TPCN1, TPCN2, TPD52L1, TPD52L2, TPH1, TPM2,
TPM3, TPMT, TPP2, TPPP, TPSD1, TPSG1, TPST2, TRA2B, TRAF3IP3, TRAF7, TRAM1, TRANK1, TRAP1, TRAPPC8, TRHDE, TRIM2, TRIM23, TRIM24, TRIM25, TRIM26, TRIM28, TRIM33, TRIM42, TRIM55, TRIM69,
TRIM7, TRIM72, TRIM8, TRIM9, TRIOBP, TRIP11, TRIP12, TRIP6, TRMO, TRMT11, TRMT13, TRMT1L, TRMT2B, TRMT6, TRMT9B, TRNAU1AP, TRO, TRPC1, TRPC4AP, TRPC5, TRPM3, TRPM4, TRPM5, TRPM6, TRPM7,
TRPV4, TRRAP, TRUB2, TSACC, TSC1, TSC22D3, TSGA10, TSLIG1, TSNAXIP1, TSPAN14, TSPAN15, TSPAN17, TSPAN2, TSPAN3, TSPAN33, TSPAN5, TSPAN6, TSPAN7, TSPAN9, TSPYL2, TSR2, TSR3, TSTD1, TTBK1, TTC1,
TTC12, TTC13, TTC22, TTC32, TTC39A, TTC39B, TTC39C, TTC5, TTC8, TTF2, TTLL11, TTLL12, TTLL7, TTYH1, TTYH3, TUBB8, TUBD1, TUBE1, TUBGCP2, TUFM, TULP1, TULP4, TUSC3, TUT7, TWIST2,
TWNK, TXLNA, TXLNG, TXNDC12, TXNDC15, TXNDC17, TXNRD3, TYK2, TYRO3, TYW5, U2AF1, U2AF1L4, U2AF2, U2SURP, UACA, UAP1, UBA1, UBA2, UBA3, UBA52, UBA6, UBAP1, UBE2A, UBE2C, UBE2D2,
UBE2D3, UBE2J1, UBE2V2, UBE3C, UBE3D, UBE4B, UBL7, UBLCP1, UBN1, UBN2, UBQLN1, UBR1, UBR2, UBR5, UBTD2, UBXN1, UBXN4, UCHL5, UCKL1, UCP3, UEVLD, UFC1, UFD1, UFL1, UFM1,
UFSP2, UGGT1, UGGT2, UGP2, UGT2B15, UGT2B7, UGT3A1, UHRF2, UIMC1, ULK2, ULK3, ULK4, UMODL1, UNC119, UNC13A, UNC13B, UNC45A, UNC5C, UNC5CL, UNC5D, UNC80, UNK, UPF1, UPP1, UPRT,
UQCRB, URI1, UROD, USF1, USHBP1, USO1, USP11, USP14, USP19, USP20, USP21, USP24, USP25, USP30, USP33, USP34, USP38, USP39, USP4, USP40, USP46, USP47, USP48, USP49, USP5,
USP51, USP53, USP54, USP7, USP8, USP9Y, UST, UTP14A, UTP15, UTP20, UTP25, UTRN, UTY, UXS1, UXT, VAC14, VAMP4, VAMP7, VAMP8, VARS2, VAT1L, VAV2, VAV3, VAX2, VBP1,
VCF2, VCP, VCX2, VDAC1, VDAC3, VEGFA, VEGFB, VEPH1, VGLL1, VILL, VIM, VIRMA, VIT, VLDLR, VMA21, VNN2, VPS13C, VPS13D, VPS16, VPS18, VPS28, VPS35, VPS39, VPS45, VPS4A,
VPS52, VPS54, VPS8, VRK2, VSIG1, VSIG4, VSIG8, VSTM4, VTCN1, VWA5B1, VWC2, VWDE, VWF, WAS, WASF1, WASHC3, WASHC4, WASL, WBP11, WBP4, WDFY1, WDFY3, WDFY4, WDPCP, WDR13,
WDR26, WDR27, WDR3, WDR35, WDR4, WDR41, WDR43, WDR44, WDR45, WDR46, WDR47, WDR5, WDR54, WDR59, WDR6, WDR64, WDR7, WDR75, WDR81, WDR82, WDR90, WDR91, WDR97, WDTC1, WFDC1,
WFDC2, WHR1, WIPF1, WIPF2, WIPI2, WNK1, WNK2, WNK3, WNK4, WNT9A, WRN, WWC3, WWOX, WWP2, XAGE3, XAGE5, XDH, XG, XIAP, XIRP1, XIRP2, XKR9, XPC, XPNPEP1, XPNPEP2,
XPO6, XPO7, XPOT, XPR1, XRCC5, XRN2, XRRA1, XTBD1, YBX1, YBX2, YBX3, YEATS4, YIPF5, YIPF6, YTHDC1, YTHDC2, YTHDF2, YTHDF3, YWHAZ, YY1AP1, ZAN, ZBTB10, ZBTB14, ZBTB25, ZBTB34,
ZBTB43, ZBTB49, ZC3H12B, ZC3H12D, ZC3H14, ZC3H15, ZC3H7A, ZC3H7B, ZC4H2, ZCCHC17, ZCCHC2, ZCCHC7, ZCWPW2, ZDHHC15, ZDHHC2, ZDHHC20, ZDHHC21, ZDHHC23, ZDHHC3, ZDHHC9, ZEB2, ZER1, ZFAND2B, ZFAND6, ZFAT,
ZFC3H1, ZFHX3, ZFP36, ZFP57, ZFP69, ZFP92, ZFPM1, ZFR2, ZFX, ZFY, ZFYVE1, ZFYVE16, ZFYVE9, ZGRF1, ZIC3, ZKSCAN5, ZMAT1, ZMAT2, ZMIZ2, ZMYM1, ZMYM2, ZMYM3, ZMYM4, ZMYND10, ZNF135,
ZNF142, ZNF148, ZNF157, ZNF16, ZNF182, ZNF185, ZNF211, ZNF212, ZNF213, ZNF219, ZNF225, ZNF230, ZNF251, ZNF275, ZNF276, ZNF280C, ZNF280D, ZNF282, ZNF283, ZNF317, ZNF326, ZNF347, ZNF366, ZNF385B, ZNF385D,
ZNF41, ZNF410, ZNF414, ZNF419, ZNF426, ZNF449, ZNF451, ZNF470, ZNF48, ZNF480, ZNF486, ZNF493, ZNF512, ZNF512B, ZNF513, ZNF521, ZNF543, ZNF546, ZNF547, ZNF549, ZNF552, ZNF560, ZNF574, ZNF608, ZNF614,
ZNF618, ZNF622, ZNF626, ZNF628, ZNF638, ZNF644, ZNF674, ZNF676, ZNF682, ZNF687, ZNF688, ZNF692, ZNF706, ZNF711, ZNF717, ZNF727, ZNF738, ZNF75D, ZNF76, ZNF766, ZNF778, ZNF805, ZNF81, ZNF841, ZNF844,
ZNG1B, ZNHIT1, ZNHIT3, ZNHIT6, ZNRF2, ZRANB2, ZRANB3, ZRSR2, ZSCAN18, ZSWIM2, ZSWIM7, ZSWIM8, ZXDC, ZZEF1, ZZZ3

Disease: nonpapillary renal cell carcinoma
A hereditary renal cell carcinoma that has material basis in a loss of 3p13-pter sequences.
Identifier: DOID:0050387
Parent terms: is a hereditary renal cell carcinoma
